SMPD2
Homo sapiens, Harmonizome dataset Pathway Commons Protein-Protein Interactions

sphingomyelin phosphodiesterase 2, neutral membrane (neutral sphingomyelinase). This gene encodes a protein which was initially identified as a sphingomyelinase based on sequence similarity between bacterial sphingomyelinases and a yeast protein. Subsequent studies showed that its biological function is less likely to be as a sphingomyelinase and instead as a lysophospholipase. [provided by RefSeq, Oct 2009] (NCBI Entrez Gene Database, 6610)

Link: http://www.ncbi.nlm.nih.gov/gene/6610
Set type: interacting protein
Association: protein-protein associations from low-throughput or high-throughput protein-protein interaction data
Measurement: association by data aggregation

Genes (19):
- RB1 (RB transcriptional corepressor 1)
- PIK3CG (phosphatidylinositol-4,5-bisphosphate 3-kinase catalytic subunit gamma)
- UBC (ubiquitin C)
- SORT1 (sortilin 1)
- NGFR (nerve growth factor receptor)
- MAPK9 (mitogen-activated protein kinase 9)
- BAX (BCL2 associated X, apoptosis regulator)
- MAPK8 (mitogen-activated protein kinase 8)
- PRKRA (protein activator of interferon induced protein kinase EIF2AK2)
- BAD (BCL2 associated agonist of cell death)
- CTSD (cathepsin D)
- KSR1 (kinase suppressor of ras 1)
- HNF4A (hepatocyte nuclear factor 4 alpha)
- PRKCZ (protein kinase C zeta)
- NGF (nerve growth factor)
- MAPK3 (mitogen-activated protein kinase 3)
- MAP3K1 (mitogen-activated protein kinase kinase kinase 1)
- PRKCD (protein kinase C delta)
- MAPK10 (mitogen-activated protein kinase 10)
